zebrafish anatomical entity
Danio rerio, Alliance of Genome Resources curated wild-type expression

Identifier: ZFA:0100000
Child terms with annotated genes: anatomical structure (12904); unspecified (4282); portion of organism substance (351); anatomical space (213); anatomical line (594); anatomical surface (57)
Aspect: zebrafish anatomy
Further genes annotated only to more specific terms: 14526

Genes expressed here (3):
- lft1 (lefty1): (Segmentation:20-25 somites, RNA in situ) PMID:24755297
- rarab (retinoic acid receptor, alpha b): (Cleavage:4-cell, RT-PCR) PMID:23990796; (Segmentation:14-19 somites, RT-PCR) PMID:23990796; 5 more
- pitx2 (paired-like homeodomain 2): (Segmentation:26+ somites, RNA in situ) PMID:24755297
